microRNA set: acute myocardial infarction deregulated
Species: Homo sapiens
Database: miEAA, Published Diseases mature

microRNAs (228):
hsa-miR-208b-3p hsa-miR-10a-5p hsa-miR-576-3p hsa-miR-1285-3p hsa-miR-27a-3p hsa-miR-601 hsa-miR-598-3p hsa-miR-632 hsa-let-7g-5p hsa-miR-637 hsa-let-7b-3p hsa-miR-29b-1-5p hsa-miR-548o-3p hsa-miR-335-3p hsa-miR-889-3p hsa-miR-767-5p hsa-miR-1471 hsa-miR-31-5p hsa-miR-28-5p hsa-miR-452-3p hsa-miR-20a-3p hsa-miR-361-5p hsa-miR-1245a hsa-miR-425-5p hsa-miR-9-5p
hsa-miR-545-5p hsa-miR-603 hsa-miR-320a-3p hsa-miR-609 hsa-miR-190b-5p hsa-miR-34a-5p hsa-miR-1912-3p hsa-miR-302e hsa-miR-450a-5p hsa-miR-532-3p hsa-miR-301a-3p hsa-miR-885-3p hsa-miR-581 hsa-miR-22-3p hsa-miR-369-5p hsa-miR-539-5p hsa-miR-23b-3p hsa-miR-548b-5p hsa-miR-199a-3p hsa-miR-744-3p hsa-miR-193a-5p hsa-miR-1246 hsa-miR-491-3p hsa-miR-1266-5p hsa-miR-1279
hsa-miR-606 hsa-miR-363-5p hsa-miR-379-5p hsa-miR-23a-3p hsa-miR-199b-5p hsa-miR-96-3p hsa-miR-509-5p hsa-miR-548c-3p hsa-miR-520d-5p hsa-miR-136-3p hsa-miR-204-5p hsa-miR-216a-5p hsa-miR-876-3p hsa-miR-1-3p hsa-miR-200a-3p hsa-miR-1233-3p hsa-miR-363-3p hsa-miR-105-3p hsa-miR-508-3p hsa-miR-600 hsa-miR-216b-5p hsa-miR-518e-5p hsa-miR-509-3-5p hsa-miR-192-3p hsa-miR-199b-3p
hsa-miR-607 hsa-miR-1258 hsa-miR-590-5p hsa-miR-106a-5p hsa-miR-10b-3p hsa-miR-324-3p hsa-miR-1262 hsa-miR-132-5p hsa-miR-300 hsa-miR-129-1-3p hsa-miR-516a-3p hsa-miR-16-5p hsa-miR-512-5p hsa-miR-488-3p hsa-miR-924 hsa-miR-556-3p hsa-miR-518b hsa-miR-340-3p hsa-miR-135b-5p hsa-miR-491-5p hsa-miR-142-3p hsa-miR-130a-5p hsa-miR-24-2-5p hsa-let-7f-2-3p hsa-miR-1290
hsa-miR-330-3p hsa-miR-21-5p hsa-miR-31-3p hsa-miR-33b-5p hsa-miR-519d-3p hsa-miR-621 hsa-miR-29c-5p hsa-miR-26a-2-3p hsa-miR-522-3p hsa-miR-320c hsa-miR-24-1-5p hsa-miR-1203 hsa-miR-627-5p hsa-miR-139-5p hsa-miR-32-5p hsa-miR-575 hsa-miR-892b hsa-miR-298 hsa-miR-522-5p hsa-miR-302b-3p hsa-miR-107 hsa-miR-22-5p hsa-miR-375-3p hsa-miR-29b-2-5p hsa-miR-7-5p
hsa-miR-376a-5p hsa-miR-127-5p hsa-miR-520b-3p hsa-miR-423-5p hsa-miR-593-3p hsa-miR-149-3p hsa-miR-615-3p hsa-miR-582-3p hsa-miR-507 hsa-miR-942-5p hsa-miR-140-5p hsa-miR-454-3p hsa-miR-93-3p hsa-miR-675-5p hsa-miR-744-5p hsa-miR-639 hsa-miR-1272 hsa-miR-1283 hsa-miR-1825 hsa-miR-517c-3p hsa-miR-155-3p hsa-miR-217-5p hsa-miR-574-3p hsa-miR-339-3p hsa-miR-455-5p
hsa-miR-564 hsa-miR-590-3p hsa-miR-508-5p hsa-miR-133a-3p hsa-miR-373-3p hsa-miR-18a-5p hsa-miR-302d-3p hsa-miR-145-5p hsa-miR-1468-5p hsa-miR-556-5p hsa-miR-152-3p hsa-miR-488-5p hsa-miR-342-3p hsa-miR-1207-5p hsa-miR-17-3p hsa-miR-143-3p hsa-miR-182-5p hsa-miR-520c-5p hsa-miR-302a-3p hsa-miR-125a-3p hsa-miR-20a-5p hsa-miR-96-5p hsa-miR-1202 hsa-miR-519b-5p hsa-miR-891a-5p
hsa-miR-135a-5p hsa-miR-320b hsa-miR-526b-3p hsa-miR-320d hsa-miR-33a-5p hsa-miR-105-5p hsa-miR-26a-5p hsa-miR-323a-5p hsa-miR-875-5p hsa-miR-1291 hsa-miR-455-3p hsa-miR-520c-3p hsa-miR-124-3p hsa-miR-130b-5p hsa-miR-576-5p hsa-miR-548j-5p hsa-miR-646 hsa-miR-1296-5p hsa-miR-450b-5p hsa-miR-196b-5p hsa-miR-302d-5p hsa-miR-34a-3p hsa-miR-299-5p hsa-miR-196a-3p hsa-miR-489-3p
hsa-miR-448 hsa-miR-589-5p hsa-miR-454-5p hsa-miR-122-3p hsa-miR-515-5p hsa-miR-154-5p hsa-miR-106a-3p hsa-miR-578 hsa-miR-30e-3p hsa-miR-568 hsa-miR-26b-5p hsa-miR-934 hsa-miR-98-5p hsa-miR-1305 hsa-miR-15a-3p hsa-miR-521 hsa-miR-30c-2-3p hsa-miR-23a-5p hsa-miR-126-5p hsa-miR-548p hsa-miR-155-5p hsa-miR-1208 hsa-miR-1234-3p hsa-miR-509-3p hsa-miR-483-3p
hsa-miR-146b-5p hsa-miR-191-5p hsa-miR-518d-5p
